Organism: Homo sapiens
Source: Harmonizome dataset HMDB Metabolites of Enzymes
Set type: metabolite
Association: protein-metabolite associations by manual literature curation
Measurement: association by literature curation

Genes (34):
MOGAT2, APOB, DGAT1, APOE, LIPG, CPT2, P4HB, APOA5, LIPC, PNPLA4, CPT1A, CEL, CETP, PNLIPRP1, CPT1B, SLC27A1, PNLIP, APOA1, APOC3, APOA4, LPL, CES1, LIPE, LIPF, MTTP,
LIPA, PNPLA3, MOGAT1, MOGAT3, DGAT2, PNLIPRP2, MGLL, PLB1, CD36

Set: TG(20:4(5Z,8Z,11Z,14Z)/22:0/18:4(6Z,9Z,12Z,15Z))
Link: http://www.hmdb.ca/metabolites/HMDB54072
